Organism: Homo sapiens
Source: MSigDB 2026.2.Hs, GO biological process

Members (7):
HMGCR HMGCS1 IDI1 IDI2 MVD MVK PMVK

Gene list: GOBP_ISOPENTENYL_DIPHOSPHATE_BIOSYNTHETIC_PROCESS
isopentenyl diphosphate biosynthetic process
Exact source: GO:0009240
